# ESR1+ circular smooth muscle cell, prostate female

Organism: Homo sapiens
Source: Human Reference Atlas ASCT+B tables
Organ: prostate female
References: DOI: 10.1002/path.5751

Gene markers (3):
- KCNH7 (potassium voltage-gated channel subfamily H member 7)
- ESR1 (estrogen receptor 1)
- ACTA2 (actin alpha 2, smooth muscle)

Located in: stromal cell of female urethra
